# SUMO activating enzyme activity

Organism: Arabidopsis thaliana
Source: Gene Ontology annotations
Aspect: molecular function
Evidence codes: IBA biological aspect of ancestor; IDA direct assay; IEA electronic annotation; ISS sequence or structural similarity

Catalysis of the activation of the proteolytically processed small ubiquitin-related modifier SUMO, through the formation of an ATP-dependent high-energy thiolester bond.

Genes annotated directly (3):
- SAE1A (SUMO-activating enzyme 1A): enables, IDA PMID:23482370; IBA; IEA; ISS PMID:12482876
- SAE1B: enables, IDA PMID:23482370; IDA PMID:16920872; IBA; IEA; 1 more
- SAE2 (SUMO-activating enzyme 2): enables, IDA PMID:16920872; IDA PMID:23482370; IBA; ISS PMID:12482876

Identifier: GO:0019948
Synonyms: SMT3 activating enzyme; SUMO E1 activator enzyme
Parent terms: is a ubiquitin-like modifier activating enzyme activity
